Organism: Homo sapiens
Source: miEAA, miRTarBase mature

microRNAs (98):
- hsa-miR-4633-5p
- hsa-miR-4735-5p
- hsa-miR-4458
- hsa-miR-4286
- hsa-miR-3149
- hsa-miR-106a-3p
- hsa-miR-3652
- hsa-miR-4451
- hsa-let-7d-5p
- hsa-let-7e-5p
- hsa-miR-558
- hsa-miR-5590-5p
- hsa-miR-484
- hsa-miR-3927-3p
- hsa-miR-590-3p
- hsa-miR-6799-5p
- hsa-miR-4768-3p
- hsa-miR-6831-5p
- hsa-miR-3143
- hsa-miR-6516-5p
- hsa-miR-4295
- hsa-miR-513c-3p
- hsa-miR-660-3p
- hsa-miR-1343-3p
- hsa-miR-504-3p
- hsa-miR-19b-2-5p
- hsa-miR-6499-3p
- hsa-miR-514a-3p
- hsa-miR-130a-3p
- hsa-miR-302c-5p
- hsa-miR-6783-3p
- hsa-let-7c-5p
- hsa-miR-4507
- hsa-let-7a-5p
- hsa-miR-939-3p
- hsa-miR-4430
- hsa-miR-3163
- hsa-miR-4500
- hsa-miR-544b
- hsa-miR-586
- hsa-miR-216a-5p
- hsa-miR-4433a-3p
- hsa-miR-296-3p
- hsa-miR-377-5p
- hsa-miR-122-5p
- hsa-miR-5189-3p
- hsa-miR-1268a
- hsa-miR-6787-3p
- hsa-miR-661
- hsa-miR-4772-3p
- hsa-miR-6086
- hsa-miR-4662a-3p
- hsa-miR-652-3p
- hsa-miR-4487
- hsa-miR-514b-3p
- hsa-miR-4775
- hsa-let-7f-5p
- hsa-miR-3606-3p
- hsa-miR-6890-3p
- hsa-miR-3160-3p
- hsa-miR-4486
- hsa-miR-98-5p
- hsa-miR-129-5p
- hsa-miR-491-3p
- hsa-miR-664a-5p
- hsa-miR-4794
- hsa-miR-3666
- hsa-let-7b-5p
- hsa-miR-543
- hsa-miR-19a-5p
- hsa-miR-6736-3p
- hsa-let-7g-5p
- hsa-let-7i-5p
- hsa-miR-1247-3p
- hsa-miR-585-3p
- hsa-miR-3940-5p
- hsa-miR-4645-3p
- hsa-miR-1306-5p
- hsa-miR-19b-1-5p
- hsa-miR-6852-5p
- hsa-miR-301b-3p
- hsa-miR-7162-3p
- hsa-miR-513a-3p
- hsa-miR-1304-3p
- hsa-miR-4776-3p
- hsa-miR-192-3p
- hsa-miR-6742-3p
- hsa-miR-4659a-5p
- hsa-miR-6722-5p
- hsa-miR-1268b
- hsa-miR-3116
- hsa-miR-3135b
- hsa-miR-4659b-5p
- hsa-miR-301a-3p
- hsa-miR-532-5p
- hsa-miR-130b-3p
- hsa-miR-454-3p
- hsa-miR-455-3p

microRNA set: NOM1
